Geranyltranstransferase (FDPS)
Therapeutic Target Database, successful target

Gene: FDPS
Synonyms: KIAA1293; Geranylgeranyl pyrophosphate synthase; Geranylgeranyl diphosphate synthase; GGPS1; GGPPSase; GGPP synthase; Farnesyltranstransferase; Farnesyl pyrophosphate synthase; Farnesyl diphosphate synthase; FPS protein; FPP synthase; Dimethylallyltranstransferase; (2E,6E)-farnesyl diphosphate synthase
Class: Alkyl aryl transferase
EC number: EC 2.5.1.10
Function: FPP also serves as substrate for protein farnesylation and geranylgeranylation. Catalyzes the sequential condensation of isopentenyl pyrophosphate with the allylic pyrophosphates, dimethylallyl pyrophosphate, and then with the resultant geranylpyrophosphate to the ultimate product farnesyl pyrophosphate. Key enzyme in isoprenoid biosynthesis which catalyzes the formation of farnesyl diphosphate (FPP), a precursor for several classes of essential metabolites including sterols, dolichols, carotenoids, and ubiquinones.

Drugs by highest clinical status
Approved: Minodronate (inhibitor); Ibandronate (modulator); Alendronate (modulator); Pamidronate (inhibitor); Incadronate (inhibitor); Risedronate (inhibitor); NERIDRONIC ACID (inhibitor); Zoledronate (modulator)
Phase 3: Zarnestra (inhibitor)
Investigative: 1-(but-2-ylamino)ethyl 1,I-bisphosphonic acid (inhibitor); 1-[(n-hex-1-ylamino)ethyl]-1,1-bisphosphonic acid (inhibitor); (2E, 6E)-farnesylbisphosphonate (inhibitor); Dimethylallyl Diphosphate (inhibitor); [2-(Pyrazol-1-yl)ethyl]-bisphosphonic acid (inhibitor); PMID12014956C12  (inhibitor); [2-(Imidazol-1-yl)ethyl]-bisphosphonic acid (inhibitor); NE97220 (inhibitor); Geranyl Diphosphate (inhibitor); NE21650 (inhibitor); PMID18800762C11 (inhibitor); Isopentyl Pyrophosphate (inhibitor); PMID17975902C5e (inhibitor); Piridronic acid (inhibitor); (1-hydroxy-1-phosphono-heptyl)-phosphonic acid (inhibitor); NE10790 (inhibitor); PMID18295483C2 (inhibitor); PG-1014491 (inhibitor); 1-[(n-but-1-ylamino)ethyl]-1,1-bisphosphonic acid (inhibitor); PMID18800762C16 (inhibitor); PMID18800762C51 (inhibitor); (biphenyl-3-ylamino)methylenediphosphonic acid (inhibitor); NE-10575 (inhibitor); [2-(Imidazol-2-yl-thio)ethyl]-bisphosphonic acid (inhibitor); 1-[(cyclohexylamino)ethyl]-1,1-bisphosphonicacid (inhibitor); CT-10 (inhibitor); 1-[(n-oct-1-ylamino)ethyl]-1,1-bisphosphonic acid (inhibitor); PMID18800762C19 (inhibitor); digeranyl bisphosphonate (inhibitor); 1-[(tert-butylamino)ethyl]-1,1-bisphosphonicacid (inhibitor); BPH-629 (inhibitor); [2-(Purin-9-yl)ethyl]-bisphosphonic acid (inhibitor); BPH-628 (inhibitor); BPH-676 (inhibitor); NE58027 (inhibitor); BPH-252 (inhibitor); BPH-675 (inhibitor); 1-[(prop-1-ylamino)ethyl]-1,1-bisphosphonic acid (inhibitor); Homorisedronate (inhibitor); [2-(6-Chloro-purin-9-yl)ethyl]-bisphosphonic acid (inhibitor); diphosphoric acid (inhibitor); BPH-608 (inhibitor); OLPADRONIC ACID SODIUM SALT (modulator); [2-(Benzoimidazol-1-yl)ethyl]-bisphosphonic acid (inhibitor); PMID17963374C31 (inhibitor); 3-azageranylgeranyl diphosphate (inhibitor); NE58062 (inhibitor); PMID18800762C47 (inhibitor); PMID18800762C14 (inhibitor); NE11808 (inhibitor); BPH-715 (inhibitor); BPH-742 (inhibitor); NE58043 (inhibitor); 1-[(prop-2-ylamino)ethyl]-1,1-bisphosphonicacid (inhibitor); NE58018 (inhibitor); ISOPENTENYL PYROPHOSPHATE (inhibitor); GERANYLGERANYL DIPHOSPHATE (inhibitor)
